Organism: Mus musculus
Source: Alliance of Genome Resources disease annotations
Evidence codes: IEA electronic annotation

Associated genes (2):
- Chrdl1 (chordin-like 1): implicated via orthology, IEA based on CHRDL1 (Hsa)
- Ltbp2 (latent transforming growth factor beta binding protein 2): implicated via orthology, IEA based on LTBP2 (Hsa)

Disease: megalocornea
A corneal disease that is characterized by a bilaterally enlarged corneal diameter without an increase in intraocular pressure and that has material basis in mutation in the CHRDL1 gene.
Identifier: DOID:0060305
Synonyms: anterior megalophthalmos; congenital anterior megalophthalmia; MGC1; MGCN
Parent terms: is a X-linked recessive disease; is a corneal disease; is a Hereditary Eye Diseases
